# ZNF177 (zinc finger protein 177)

Organism: Homo sapiens
Source: ChEA3 tissue library, heart
Content: genes co-expressed with the factor in samples of this tissue

Co-expressed genes (300):
GP1BA, RP11-482L11.1, ZNF239, GPR88, COL6A5, GLRA4, MCHR1, WDR87, DRC1, RP11-146F11.3, KRT8P37, OR5M7P, RP11-359P18.7, OR2T3, GOLM2P1, CYP4F22, SYCN, AC018442.1, RP11-209D20.2, FKBP1C, KRT8P42, MUCL1, HDGFL1, DBX1, RP11-510M2.4,
OR10G9, OR2T34, KRT8P34, VN1R64P, FAM170A, GPR32, SLC25A1P1, MARK2P17, AC009120.8, KRT83, KRT8P13, KRT8P21, OPRK1, FEN1P1, RP4-673D20.3, RP11-578F21.4, HSPA8P5, CALHM4, RPL23AP75, KRT8P50, MIA2, WNT4, NMUR2, RGSL1, FAM186B,
BSN, TESK2, OSM, RP11-713H12.2, SLC7A4, ESPNL, TRPM8, AMER2, BANK1, FAM227B, RGL4, RBP5, RP11-334L9.1, NWD1, SH2D4B, ADAMTS7P3, CHRNB2, ELMOD1, SPATA33, ADAMTS17, RTN4RL2, TAGAP, TRPV3, SORCS2, PACC1,
FPR2, SEC14L4, RPSAP52, HOXA11, SLAMF6, SLC10A6, SLC6A20, TTLL11, PTPN6, ABHD1, FOXD1, SLC13A3, NFKBID, TLCD3B, C7orf25, HTN1, TTLL10, SNX20, DHRS2, CYP27C1, ZNF596, CCHCR1, F2, LBX2, CTNNA2,
TMEM218, ZNF350, DNALI1, DPY19L2P3, SLC14A2, GMEB2, PABPC5, STPG1, PTPRN2, ZNF112, QTRT2, SLC35D4, KXD1, SLC35E2A, PPP1R1B, RPH3AL, ZNF584, STK31, GLB1L3, APBA1, ALOX5AP, SLC25A38, HOMER2, RSKR, SYK,
CUX2, LRAT, WDFY4, MED19, NCR3LG1, GRID2, NACAD, FIGNL2, NECTIN3, IDH3B, THSD1, NIF3L1, CYP4F29P, EPHB6, CEP128, LRRC8C, BIN2, AGPAT3, EVC2, PRKCD, MRPS5, SLC25A25, STX11, SALL4P5, CFI,
TRAPPC4, LEO1, ZMIZ2, CHST14, MC1R, OLA1P3, H4C1, MLLT3, APLF, WDR72, ZNF513, SPAG16, KRT8P46, MAPK13, KLHL29, RIC3, UVRAG, TMEM200C, CLEC16A, SLC11A2, KBTBD6, ZNF414, PANK2, OSBP2, RSAD2,
HERC2P9, CPT1C, EDC4, PLPP2, DIP2A, MOB2, AC087499.5, INTS7, CYP17A1, NFATC1, MYBL1, CDR2, RNF19B, NANOG, PKD1P6, GTPBP1, CACTIN, RPGR, IFIT2, ERCC6, CSK, ELFN1, ALG1L1P, FKBP1A, WRNIP1,
TARBP2, SNW1, NPTXR, TRAF4, RIOX2, DAPK3, CCDC82, GTF2E2, KIF3C, FAR2P1, SLC9A6, CC2D2A, GABBR2, CRLF3, AFTPH, LGI4, WFDC1, STAG3L2, PCGF1, RGS2, PLCB2, KEAP1, ADGRA3, MTF1, CARD14,
TBCK, ZBTB46, SAMD9, EEF1E1, HCLS1, RP11-5P22.1, ROCK1P1, FHOD1, RASEF, PPIAP25, ADGRF1, NUP42, RAB3D, TRIM47, STAB2, SCNM1, MEN1, WRAP53, PRDM5, KAT7, IKZF3, STAMBP, SMAD7, C5AR1, SNX14,
ZNF639, NUP54, RAG2, NAB2, MYD88, B4GALNT2, TAP2, CAPN10, C15orf61, ZDHHC18, XAF1, REXO1L6P, GOLGA6L4, PXK, CYP3A5, ACSM2B, ACSM2A, MGST1, RUBCN, ADH1A, RASSF2, TMUB1, SLC9A8, DTNA, SEMA7A,
PRSS3, SCRN3, DYNC2I1, IRX3, SCARA3, KATNBL1, AGBL4, MR1, TTC6, TRIM22, ZNF671, SLC6A9, LAMC2, GCOM1, FAIM2, OPN4, FAM184A, DGKA, FEN1, PTPRC, DMWD, MARF1, TPRG1L, GOLGA6C, CIZ1
